PMC6912064-CAM4-8-7669-s002.docx-0-STAT3 STAT3
Homo sapiens, Enrichr library Rummagene transcription factors

Study: PMC6912064
Set type: gene sets mined from supplementary tables of open-access papers
Resource: https://rummagene.com/

Genes (28):
U2AF1, WEE1, SYK, STAT4, TOP1, TGFBR2, TERT, TSHR, WEE2, SUFU, WT1, STK11, TBX3, VEGFA, TET2, XRCC3, TSC2, TCF7L2, VHL, ZNF750, TP53, TP63, TOP2A, TSC1, TGFBR1,
XPO1, TFE3, TET1
